Compounds and their targets, Probes & Drugs
Organism: Homo sapiens

PD217302: PTGS1 (biochemical pActivity 5.14)
PD222195: PTGS1 (biochemical pActivity 5.23)
Adipostatin A: PTGS1 (biochemical pActivity 5.25); PTGS2 (biochemical pActivity 5.63)
Resveratrol Potassium4,-Sulfate: PTGS1 (biochemical pActivity 5.26); PTGS2 (biochemical pActivity 5.05)
SC58451: PTGS1 (biochemical pActivity 5.27; cellular pActivity 6.85); PTGS2 (biochemical pActivity 8.1; cellular pActivity 8.54)
PD012056: PTGS1 (biochemical pActivity 5.3)
PD178946: PTGS1 (biochemical pActivity 5.41); PTGS2 (biochemical pActivity 4.57)
Phlorisobutyrophenone: PTGS1 (biochemical pActivity 5.42)
PD186819: PTGS1 (biochemical pActivity 5.44); PTGS2 (biochemical pActivity 5.92)
PD134522: PTGS1 (biochemical pActivity 5.48); ALOX5 (biochemical pActivity 7.22); PTGS2 (biochemical pActivity 4.97)
EUGENYL ACETATE: PTGS1 (biochemical pActivity 5.52)
PD235791: PTGS1 (biochemical pActivity 5.56); PTGS2 (biochemical pActivity 6.39)
PARSALMIDE: PTGS1 (biochemical pActivity 5.64); HTR2A (cellular pActivity 4.52)
PD186863: PTGS1 (biochemical pActivity 5.65); PTGS2 (biochemical pActivity 5.57)
CIMICOXIB: PTGS1 (biochemical pActivity 5.72; cellular pActivity 5.48); PTGS2 (inhibitor, modulator; biochemical pActivity 7.09; cellular pActivity 8.3; drug target)
L-745337: PTGS1 (biochemical pActivity 5.8); PTGS2 (biochemical pActivity 7.28; cellular pActivity 7.59)
PD177879: PTGS1 (biochemical pActivity 5.85); PTGS2 (biochemical pActivity 5.85)
PD179810: PTGS1 (biochemical pActivity 5.85); PTGS2 (biochemical pActivity 6.82)
PD179864: PTGS1 (biochemical pActivity 5.89); PTGS2 (biochemical pActivity 6.14)
PMI-001: PTGS1 (biochemical pActivity 5.92); PTGS2 (biochemical pActivity 5.21)
CEFROXADINE: PTGS1 (biochemical pActivity 5.94); MRCB (inhibitor)
IODOSUPROFEN: PTGS1 (biochemical pActivity 6.0)
PD181687: PTGS1 (biochemical pActivity 6.0)
TFAP: PTGS1 (biochemical pActivity 6.1)
INDOBUFEN: PTGS1 (biochemical pActivity 6.1); HTR1A (cellular pActivity 5.72); ADRA1A (cellular pActivity 5.28)
CI-986: PTGS1 (biochemical pActivity 6.1); PTGS2 (biochemical pActivity 6.1); ALOX5 (cellular pActivity 5.55)
PRANOPROFEN: PTGS1 (biochemical pActivity 6.24); ABCC4 (cellular pActivity 5.01); PTGS2 (inhibitor)
HP 977: PTGS1 (biochemical pActivity 6.28); PTGS2 (biochemical pActivity 6.28); ALOX5 (cellular pActivity 8.0)
CADRALAZINE: PTGS1 (biochemical pActivity 6.3); PTGS2 (biochemical pActivity 5.6); HTR1A (cellular pActivity 4.57)
PD179170: PTGS1 (biochemical pActivity 6.32); PTGS2 (biochemical pActivity 6.18)
VU0487836: PTGS1 (biochemical pActivity 6.32; cellular pActivity 6.75)
PD128856: PTGS1 (biochemical pActivity 6.38); PTGS2 (biochemical pActivity 6.38); ALOX5 (biochemical pActivity 5.77)
PD181759: PTGS1 (biochemical pActivity 6.7)
PD181938: PTGS1 (biochemical pActivity 6.7)
PD182396: PTGS1 (biochemical pActivity 6.7)
PD182397: PTGS1 (biochemical pActivity 6.7)
P 8892: PTGS1 (biochemical pActivity 6.72); PTGS2 (biochemical pActivity 6.72); ALOX5 (cellular pActivity 6.32)
PD177880: PTGS1 (biochemical pActivity 7.0); PTGS2 (biochemical pActivity 7.0)
PD182395: PTGS1 (biochemical pActivity 7.16)
PIRPROFEN: PTGS1 (biochemical pActivity 7.22); CHRM1 (cellular pActivity 4.54); PTGS2 (inhibitor; drug target)
